Organism: Xenopus tropicalis
Source: Gene Ontology annotations
Aspect: biological process
Evidence codes: IBA biological aspect of ancestor; IEA electronic annotation; ISS sequence or structural similarity

Genes annotated directly (4):
- nampt (nicotinamide phosphoribosyltransferase): acts upstream of or within, IEA
- hdac3 (histone deacetylase 3): acts upstream of or within, ISS
- egr1 (early growth response 1): acts upstream of or within, ISS
- kdm8 (lysine (K)-specific demethylase 8): acts upstream of or within, ISS

Genes annotated directly: acts upstream of or within, IEA | involved in, IBA (4):
pasd1 npas2 ciart clock

Genes annotated directly: involved in, IBA (13):
- nrip1 (nuclear receptor interacting protein 1)
- per2 (period circadian regulator 2)
- rai1 (retinoic acid induced 1)
- per3 (period circadian regulator 3)
- cry4 (cryptochrome 4)
- bhlhe40 (basic helix-loop-helix family member e40)
- LOC100144974
- XB5887600 (provisional ortholog of cryptochrome circadian regulator 1)
- cry2 (cryptochrome circadian regulator 2)
- per1 (period circadian regulator 1)
- bhlhe41 (basic helix-loop-helix family member e41)
- cry1 (cryptochrome circadian regulator 1)
- ppp1cb (protein phosphatase 1, catalytic subunit, beta isozyme)

GO term: circadian regulation of gene expression
Any process that modulates the frequency, rate or extent of gene expression such that an expression pattern recurs with a regularity of approximately 24 hours.
Identifier: GO:0032922
Parent terms: is a circadian rhythm; is a regulation of gene expression
